Organism: Homo sapiens
Source: ChEA3 tissue library, endocrine glands
Content: genes co-expressed with the factor in samples of this tissue

Co-expressed genes (300):
RP5-831C21.1, RP11-216L13.16, NPC2, SSTR3, PRR15, ASPNAT, OR4D10, SFTPA1, PLA2G12B, LY6H, TMT1B, RXRG, HPCAL4, KLK12, UBE2QL1, HEY2, THEM5, NAB2, S100A13, ECRG4, ORMDL3, MARCKSL1, SERPINA1, NPW, SCX,
HPN, SLC22A31, INHBB, PPP1R7, S100A4, RTL4, DUOXA1, OR4D6, ICAM5, TMEM278, TSC22D1, PTCHD3P2, LGALS3, PBXIP1, S100A5, EFHD2, WDR86, GPR27, EPHB3, AC000095.9, RAB25, SFTA3, LGALS7B, KLK10, MXRA8,
ZBTB42, C2CD4D, FOXP4, CLU, FAM171A2, C1QTNF5, TMC4, NMB, KCNK5, TPT1, CITED1, SLC22A17, TRDJ2, CHST2, RTL5, CYSLTR2, VWA1, LKAAEAR1, AC072052.7, C17orf107, KLK11, TNFSF13, PCP4L1, PRR29, GLT1D1,
ETV4, AQP1, PTK2B, SCGB3A1, RP11-302F12.1, LPAR5, RPS4X, ELMO3, ERFE, AP1M2, S100A1, PTP4A3, SEMA3F, IGSF8, GJB4, APLNR, MAL, STXBP6, APLP2, TRDC, TPPP3, REN, UBTFL6, LMO3, PTK7,
NKX2-1, RIPPLY1, CLDN7, PSMC1P5, PGAP3, CLDN3, ELFN1, TNFRSF4, EPHB6, GABRD, EMC10, RSPO4, KIF22, NALF2, SUSD2, DLL4, LTBP3, SIGIRR, MPZL2, PRDM1, LSR, RNF224, RAB27A, TMEM243, OR51E1,
STING1, TCERG1L, CCHCR1, ST3GAL5, GJB3, SPRY1, LCN10, MAGEF1, SPRYD3, TNFRSF8, AC006449.1, AC006449.2, ICAM1, CLIC3, SOX18, TGFA, CRIP2, SELENOW, PLEKHA4, DTX4, GIPC3, KLHDC8A, WFDC2, DUOX1, FOXQ1,
CXXC5, XXCOS-LUCA11.5, COXFA4L2, GGCT, NHERF2, SSBP4, COL8A2, SYTL1, COX4I2, HPCA, HDAC1, ELOCP20, TESC, NAALADL1, LHPP, KLK13, PLXNC1, NKX2-4, CAMSAP3, CRYGN, DDAH2, DYNC2I2, CERS4, CD63, PLA2G2E,
C1orf115, CTSH, TMPRSS6, BNIP3P34, TMEM125, PRKD2, ALKAL1, PALM, IGFBP6, ARHGEF19, NDUFA3P4, KISS1R, FRMD3, OBP2B, VSIG2, SNX22, RAB11B, MFSD6L, HNRNPUL2, DLX1, SNX1, CX3CR1, TUBBP5, TMSB4XP8, RAMP2,
BNIP3P15, PDLIM4, PRSS8, GNB2, KRT27, TCTN3, TMC6, KIAA2013, EVPL, RHPN1, DPRXP2, SSH3, FYN, AC004754.3, ABHD17C, TRDJ3, ZNF750, GRB7, PNMA6A, IGFALS, GNL1, RAB34, AMY1C, LCN12, LOC401913,
CAMK2N1, CFI, C4B_2, INPP5K, RALY, CLDN2, PLVAP, GPR108, PPDPF, GPR4, GALNT12, DEGS2, VAMP8, CD207, PRR36, AQP5, RING1, BPIFA2, STIM1, PCDH12, UNC5B, HLA-DMB, SYNDIG1L, CRTC1, RP11-848P1.7,
BMERB1, ISLR, EPS8L1, BHLHE41, F11R, DNASE2, VASN, MFAP2, CYBA, NINJ1, LAD1, RASD2, NFKBIL1, PPEF1, ZNF319, MT1P3, PEX6, TACSTD2, ABCA2, GJA4, CTA-246H3.8, C10orf95, CLDN9, LTBP4, KCNC3,
DHRS3, PLD3, CARNS1, INF2, AC012314.1, AC012314.2, AC012314.3, AC012314.4, AC012314.5, AC012314.6, TMEM141, B3GNT8, FBN3, GHDC, DAP, ST6GALNAC6, ENTPD2, LINGO1, CD164L2, PRPF6, WARS1P1, FUCA1, ADGRG1, AGTRAP, NRGN

Transcription factor: FOXI2 (forkhead box I2)
